nucleoside diphosphate kinase activity
Homo sapiens, Harmonizome dataset GO Molecular Function Annotations 2023

Catalysis of the reaction: ATP + nucleoside diphosphate = ADP + nucleoside triphosphate. (Gene Ontology, GO_0004550)

Link: http://amigo.geneontology.org/amigo/term/GO:0004550
Set type: molecular function
Association: gene-molecular function associations from curated gene annotations
Measurement: association by literature curation

Genes (15):
AK1 AK4 AK5 AK7 AK8 AK9 CMPK1 CMPK2 DTYMK NME1 NME2 NME2P1 NME3 NME4 NME6
